Organism: Sus scrofa
Source: Gene Ontology annotations
Aspect: molecular function
Evidence codes: IBA biological aspect of ancestor

Genes annotated directly: enables, IBA (5):
- SLC10A1 (solute carrier family 10 member 1)
- SLC10A2 (solute carrier family 10 member 2)
- SLC10A3 (solute carrier family 10 member 3)
- SLC10A4 (solute carrier family 10 member 4)
- SLC10A6 (solute carrier family 10 member 6)

GO term: bile acid:sodium symporter activity
Enables the transfer of a solute or solutes from one side of a membrane to the other according to the reaction: bile acid(out) + Na+(out) = bile acid(in) + Na+(in).
Identifier: GO:0008508
Synonyms: sodium/bile acid symporter activity
Parent terms: is a organic acid:sodium symporter activity; is a bile acid transmembrane transporter activity; is a secondary active monocarboxylate transmembrane transporter activity
